Organism: Homo sapiens
Source: MSigDB 2026.2.Hs, GO biological process

Members (1773):
AACS, AAK1, AARS1, ABAT, ABCA7, ABCC8, ABL1, ABRA, ACKR3, ACP3, ACSL4, ACTA2, ACTN4, ACVR1, ACVR1B, ACVR2A, ACVR2B, ACVRL1, ADAM10, ADAM17, ADAM22, ADAM23, ADAM8, ADAM9, ADAMTS3,
ADCY1, ADCY10, ADCY7, ADCY8, ADCYAP1, ADCYAP1R1, ADGRA2, ADGRG1, ADIPOQ, ADIPOR1, ADISSP, ADNP, ADORA1, ADORA2A, ADRA1A, ADRA1B, ADRA2A, ADRA2B, ADRA2C, ADRB2, ADRB3, ADTRP, AFAP1L2, AGER, AGO1,
AGO3, AGPAT1, AGPAT2, AGR2, AGT, AGTR2, AIMP1, AJUBA, AKAP12, AKAP13, AKAP5, AKAP6, AKR1C2, AKR1C3, AKT1, ALDOA, ALKAL1, ALKAL2, ALOX12B, ALOX15, ALOX15B, ALPK1, ALS2, AMBRA1, AMER1,
AMH, ANGPT1, ANKRD1, ANKRD17, ANTXR1, ANXA2, APELA, APOA1, APOE, APOL3, APP, APPL2, ARAP1, ARC, ARF5, ARFGEF1, ARHGAP6, ARHGAP8, ARHGEF10, ARHGEF15, ARHGEF3, ARHGEF5, ARK2C, ARL6IP5, ARMC9,
ARNT, ARRB1, ARRB2, ARRDC3, ASXL1, ASXL2, ATF3, ATF6, ATM, ATOH8, ATP2C1, ATP6AP1, ATP6AP2, ATP6V0C, ATP6V0D1, ATP6V1A, ATP6V1C2, ATP6V1D, ATP6V1E1, ATR, AURKB, AURKC, AUTS2, AVPI1, AVPR1B,
AVPR2, AXIN1, AXL, BAD, BAG4, BAIAP2, BAIAP3, BAK1, BAMBI, BAX, BBC3, BCAP31, BCAR3, BCL10, BCL2L11, BCL2L14, BCLAF1, BDNF, BECN1, BGLAP, BID, BIRC2, BIRC3, BIRC5, BIRC7,
BIRC8, BLK, BMAL1, BMP10, BMP2, BMP2K, BMP4, BMP5, BMP6, BMP7, BMPER, BMPR1A, BMPR2, BOC, BOK, BRAF, BRCC3, BRD4, BST2, BTBD10, BTK, C10orf71, C18orf32, C1QBP, C1QTNF1,
C1QTNF12, C1QTNF3, C1QTNF4, C22orf39, C2CD2L, C3, C5AR1, CACNA1B, CACNA2D1, CACNG2, CACNG3, CACNG4, CACNG5, CACNG7, CACNG8, CALCR, CALM1, CALM2, CALM3, CAMK2A, CAMK2B, CAMK2D, CAMK2G, CAMP, CAMTA1,
CANT1, CAPN10, CAPRIN2, CARD10, CARD11, CARD14, CARD16, CARD9, CARTPT, CASP1, CASP10, CASP4, CASP8, CASR, CASS4, CASTOR1, CAV1, CAV2, CBL, CC2D1A, CCAR2, CCBE1, CCDC134, CCDC22, CCDC66,
CCDC88A, CCDC88C, CCL19, CCL2, CCL21, CCL3, CCL4, CCL5, CCN1, CCN2, CCN3, CCN4, CCR1, CCR2, CCR7, CD14, CD180, CD19, CD226, CD27, CD28, CD300LF, CD36, CD38, CD40,
CD40LG, CD44, CD63, CD74, CD80, CD81, CD86, CDC73, CDCA8, CDH13, CDH3, CDH5, CDK1, CDK5R1, CDK5RAP3, CDKL5, CDKN1C, CDKN2A, CDKN2AIP, CDKN2B, CDON, CFLAR, CHD5, CHERP, CHGA,
CHI3L1, CHP2, CHRD, CHRNA7, CHUK, CIB1, CIBAR1, CITED1, CITED2, CLEC16A, CLEC4D, CLEC6A, CLEC7A, CLU, CNOT9, COL1A1, COL3A1, CORO7, CPAP, CPNE1, CRACR2A, CRADD, CRB2, CRBN, CREB1,
CREBBP, CRH, CRHR1, CRHR2, CRIPTO, CRK, CRKL, CRLF2, CRLF3, CSF1, CSF1R, CSF2RA, CSF3, CSH1, CSH2, CSHL1, CSNK1A1, CSNK1D, CSNK1E, CSNK1G1, CSNK1G2, CSNK1G3, CSNK2A1, CSNK2B, CTBP2,
CTH, CTNS, CTSD, CUL1, CUL3, CUX2, CX3CL1, CX3CR1, CXCL17, CXCR4, CXXC5, CYBA, CYFIP1, CYFIP2, CYLD, CYP19A1, CYP1B1, CYP27A1, CYP27B1, CYP46A1, DAAM2, DAB2, DAB2IP, DACT1, DAG1,
DAPK3, DCDC2, DCN, DDAH1, DDIT3, DDR1, DDR2, DDRGK1, DDT, DDX1, DDX21, DDX3X, DDX5, DDX60, DEDD2, DENND2B, DEPDC1B, DGKD, DGKQ, DHX15, DHX33, DHX35, DHX36, DHX58, DISC1,
DIXDC1, DKK1, DKK2, DLG4, DLG5, DLL1, DLL4, DNAJC27, DOC2B, DOK7, DRC4, DRD1, DRD2, DRD3, DRD4, DSC2, DSTYK, DTNBP1, DUSP15, DUSP19, DUSP22, DVL1, DVL2, DVL3, DYNC1H1,
DYNC1I1, DYNC1I2, DYNC1LI1, DYNLL1, DYNLL2, DYNLRB1, DYNLRB2, DYNLT1, DYNLT3, DYRK2, EBI3, ECE1, ECM1, ECRG4, ECT2, EDA, EDA2R, EDAR, EDN1, EDN2, EDN3, EEF1E1, EFNA1, EFNA5, EGF,
EGFR, EIF2AK2, EIF2AK4, EIF5A, ELANE, ELAPOR2, EMP2, ENG, ENHO, EP300, EPGN, EPHA4, EPHA8, EPHB2, EPN2, EPO, EPS15, ERBB2, ERBB3, ERBB4, ERC1, ERFE, ERN1, ERN2, ERP29,
ESM1, EVC, EXTL3, EZH2, EZR, F10, F11R, F2, F2R, F2RL1, F3, F7, FABP5, FADD, FAM107A, FAM110C, FAM193A, FAM53B, FAS, FASLG, FBH1, FBXL15, FBXW11, FBXW7, FCGR2B,
FCRL3, FERMT1, FERMT2, FFAR1, FFAR4, FGA, FGB, FGF1, FGF10, FGF16, FGF17, FGF18, FGF19, FGF2, FGF20, FGF21, FGF22, FGF23, FGF3, FGF4, FGF5, FGF6, FGF7, FGF8, FGF9,
FGFBP3, FGFR1, FGFR2, FGFR3, FGFR4, FGG, FGR, FIS1, FKBP1A, FKBP8, FLCN, FLNA, FLOT1, FLOT2, FLT1, FLT3, FLT4, FMR1, FN1, FNIP1, FNIP2, FNTA, FOLH1, FOLH1B, FOXA1,
FOXD1, FOXP1, FPR2, FRAT1, FRMD1, FRMD6, FSHR, FXR1, FYN, FZD10, FZD7, FZD9, G0S2, GAB1, GABBR1, GADD45A, GADD45B, GADD45G, GAL, GALR1, GAPDH, GAREM1, GAS1, GAS2L2, GAS6,
GATA3, GATA4, GATA5, GBP2, GBP5, GCG, GCK, GCNT2, GDF11, GDF15, GDF2, GDF5, GDF6, GDF7, GDI1, GEN1, GFI1, GFRAL, GH1, GH2, GHR, GHRH, GHRHR, GHRL, GID8,
GIPC1, GIPR, GJA1, GKAP1, GLCE, GLIPR2, GLUD1, GNAI2, GNAQ, GNAS, GOLPH3, GOLT1B, GOT1, GPBAR1, GPC3, GPC5, GPER1, GPHRA, GPLD1, GPNMB, GPR137, GPR137B, GPR137C, GPR155, GPR158,
GPR183, GPR37, GPR37L1, GPR4, GPR55, GPR62, GPRC6A, GPS2, GRB10, GRB2, GREM1, GRIA1, GRIA3, GRIK2, GRIN1, GRIN2A, GRIN2B, GRIN2C, GRIN2D, GRK2, GRM1, GRM2, GRM4, GRM5, GRP,
GSDME, GSK3A, GSK3B, GSKIP, HAND2, HAP1, HAVCR2, HAX1, HBEGF, HCAR2, HCLS1, HCST, HDAC1, HDAC2, HDAC3, HDAC6, HERC5, HERC6, HES1, HES5, HEXIM1, HFE, HGF, HHAT, HHEX,
HIC1, HIF1A, HINT1, HIP1, HIP1R, HIPK2, HLA-DRB1, HMGB1, HMOX1, HNF1A, HOMER1, HPSE, HRAS, HSD11B2, HSP90AB1, HSP90B1, HSPA1A, HSPA1B, HTR2A, HTR2B, HTR2C, HTR6, HTRA2, HTT, HUWE1,
HYAL2, IAPP, ICAM1, IFI35, IFIT5, IFNB1, IFNG, IFNL1, IGF1, IGF1R, IGF2, IGFBP6, IGSF11, IKBKB, IKBKE, IKBKG, IL10, IL10RA, IL10RB, IL11, IL11RA, IL12A, IL12B, IL12RB1, IL12RB2,
IL13, IL13RA2, IL15, IL15RA, IL18, IL18R1, IL1A, IL1B, IL1R1, IL1RAP, IL23A, IL23R, IL26, IL27, IL27RA, IL2RB, IL2RG, IL34, IL5, IL6, IL6R, IL6ST, IL7, IL7R, ILDR1,
ILK, INAVA, INCENP, ING2, ING4, ING5, INHA, INHBA, INHBB, INPP5F, INS, INSL5, INSR, IQCJ-SCHIP1, IQGAP1, IQSEC2, IRAK1, IRAK1BP1, IRAK2, IRAK3, IRAK4, IRF3, IRGM, IRS1, IRS2,
ISL1, ITGA1, ITGA5, ITGAV, ITGB1, ITGB1BP1, ITGB3, ITM2C, ITSN1, JAG1, JAG2, JAK2, JCAD, JMJD8, JRK, JUND, JUP, KANK1, KAT2A, KAT5, KCNK6, KCNN4, KCP, KCTD13, KDR,
KIAA0319, KIF3A, KIF5B, KIF7, KISS1, KISS1R, KIT, KLF2, KLHDC10, KLHL22, KLK14, KLK5, KLK6, KMO, KMT2D, KRAS, KSR1, LACRT, LAMA1, LAMA2, LAMB1, LAMB2, LAMC1, LAMTOR1, LAMTOR2,
LAMTOR3, LAMTOR4, LAMTOR5, LANCL2, LAPTM5, LARGE1, LARS1, LAT, LATS1, LATS2, LBP, LBX2, LCK, LEP, LGALS1, LGALS9, LGI1, LGMN, LGR4, LGR5, LGR6, LIF, LILRA5, LILRB2, LIMS1,
LIMS2, LIN28A, LINC00941, LITAF, LMCD1, LMO3, LOXL3, LPAR1, LRCH4, LRG1, LRP4, LRRC19, LRRC8A, LRRK1, LRRK2, LTA, LTB, LTBR, LTF, LTK, LURAP1, LURAP1L, LY86, LY96, LYN,
LYPD6, MACF1, MAD1L1, MAD2L1, MADD, MALT1, MAP2K1, MAP2K7, MAP3K10, MAP3K11, MAP3K12, MAP3K13, MAP3K20, MAP3K3, MAP3K4, MAP3K5, MAP3K7, MAP4K1, MAP4K2, MAP4K4, MAPK1, MAPK3, MAPK8, MAPK8IP1, MAPK8IP2,
MAPK8IP3, MAPKBP1, MAPRE2, MARCHF5, MARCO, MARK4, MAT2A, MAVS, MAZ, MBD5, MBIP, MC1R, MC5R, MCF2L, MCL1, MCU, MEF2C, MEN1, MESD, MESP1, MFHAS1, MGAT5, MIB2, MICU3, MID1,
MID2, MIER1, MIF, MINK1, MIOS, MIR1-1, MIR10A, MIR10B, MIR1224, MIR1246, MIR126, MIR1260B, MIR138-1, MIR140, MIR145, MIR146A, MIR15A, MIR16-1, MIR181A2, MIR181B1, MIR181D, MIR182, MIR183, MIR186, MIR18A,
MIR199A1, MIR19A, MIR20A, MIR21, MIR210, MIR212, MIR221, MIR23A, MIR24-1, MIR26A1, MIR26B, MIR27A, MIR27B, MIR296, MIR29A, MIR29B1, MIR30B, MIR320A, MIR320B1, MIR320B2, MIR320C1, MIR320C2, MIR320D1, MIR320D2, MIR320E,
MIR324, MIR337, MIR342, MIR346, MIR421, MIR433, MIR449A, MIR501, MIR519D, MIR541, MIR545, MIR675, MIR92A1, MIR95, MIR96, MIRLET7B, MLLT3, MLST8, MLXIPL, MMD2, MME, MMP12, MMP2, MMP8, MMP9,
MN1, MOS, MPP2, MRAP, MRAP2, MRAS, MRGPRE, MRPL4, MSR1, MST1R, MSX1, MT3, MTDH, MTOR, MTURN, MUL1, MUSK, MYB, MYC, MYD88, MYDGF, MYO1F, MYOC, MYOCD, MYOM1,
MYORG, MYRIP, NACC2, NADK, NAGK, NAIP, NALCN, NAMPT, NBPF26, NCK1, NCK2, NCKAP1L, NDC80, NDFIP1, NDFIP2, NDRG4, NECAB2, NECTIN2, NEDD4, NEK10, NEK4, NEK6, NEK7, NELFE, NET1,
NEU3, NEUROD1, NEUROD2, NFAM1, NFAT5, NFATC4, NFKB1, NGF, NGLY1, NHERF1, NID1, NINJ1, NKD1, NKX3-1, NKX6-1, NLGN1, NLGN2, NLGN3, NLK, NLRC5, NLRP12, NLRP3, NLRP6, NMB, NMI,
NMU, NMUR1, NMUR2, NNAT, NOD1, NOD2, NODAL, NOG, NOS1, NOS3, NOTCH1, NOTCH2, NOTCH2NLA, NOTCH2NLB, NOTCH2NLC, NOX4, NPNT, NPS, NPSR1, NPTN, NPY, NPY5R, NR0B2, NR1H3, NR1H4,
NR2C1, NR2C2, NR3C2, NRARP, NRAS, NRBP1, NRBP2, NRDC, NRG1, NRGN, NRK, NRP1, NRROS, NRXN1, NSF, NSG1, NTF3, NTRK1, NTRK2, NTRK3, NTS, NUMA1, NUP62, NUP93, NUPR1,
OASL, OCIAD1, OCIAD2, OGT, OPRK1, OPRM1, OR2AT4, OR6A2, OSBP, OSBPL8, OSM, OTUB1, OTUD5, OTUD7B, OXCT1, OXT, P2RX2, P2RX3, P2RX4, P2RX5, P2RX7, P2RY1, P2RY12, P2RY6, PAGR1,
PAK1, PAK2, PAQR3, PARK7, PARP1, PARP14, PARP9, PBLD, PCDH11Y, PCK2, PCP4, PDCD10, PDCD4, PDCD5, PDCL, PDE6G, PDE6H, PDE8A, PDE8B, PDE9A, PDGFA, PDGFB, PDGFC, PDGFD, PDGFRA,
PDGFRB, PDPK1, PDX1, PECAM1, PELI1, PELI2, PHB1, PHB2, PHIP, PIBF1, PICALM, PIH1D1, PIK3AP1, PIK3CA, PIK3CB, PIK3CG, PIK3R1, PIK3R5, PIK3R6, PIKFYVE, PIM1, PIM2, PIN1, PINK1, PIP4P1,
PJA1, PJA2, PKD2, PLA2G1B, PLA2G2A, PLA2G3, PLA2G5, PLA2G6, PLA2R1, PLAU, PLAUR, PLCB1, PLCG2, PLEKHA4, PLEKHG5, PLK2, PLPP3, PLXNB1, PMAIP1, PML, POGLUT1, POMC, POPDC1, POR, POU5F1,
PPARD, PPARG, PPIA, PPM1A, PPM1B, PPM1N, PPP1CA, PPP1CB, PPP1CC, PPP1R15A, PPP1R8, PPP2CA, PPP2R1B, PPP2R3A, PPP3CA, PPP3CB, PPP3CC, PPP3R1, PPP3R2, PPP5C, PRAG1, PRDM15, PRDX3, PRKACA, PRKACB,
PRKACG, PRKAR1B, PRKCA, PRKCB, PRKCG, PRKCH, PRKCI, PRKCZ, PRKD1, PRKD2, PRKN, PRL, PRLR, PRMT1, PRMT5, PRNP, PROS1, PROX1, PRP4K, PRR5, PRR5L, PRXL2C, PSEN1, PSG9, PSMA6,
PSMD9, PTBP1, PTEN, PTGER1, PTGIS, PTK2, PTK2B, PTK6, PTK7, PTN, PTPN1, PTPN11, PTPN14, PTPN21, PTPN22, PTPN23, PTPN6, PTPRC, PTPRJ, PUM1, PUM2, PYCARD, PYHIN1, RAB29, RAB34,
RAB3GAP1, RAB8B, RAC1, RAF1, RALA, RALB, RAMP3, RAP1A, RAPGEF2, RAPGEF3, RAPGEF4, RAPSN, RASD2, RASGEF1A, RASGRF1, RASGRP1, RASL10B, RASSF2, RBCK1, RBM47, RBP4, RBPJ, RBX1, RECK, REL,
RELA, RELL1, RELL2, RELN, RET, RETN, RFX6, RGS14, RGS2, RGS4, RHBDF2, RHEB, RHEBL1, RHOA, RHOC, RICTOR, RIMS1, RIMS2, RIPK1, RIPK2, RIT2, RLN3, RMP64, RNF111, RNF13,
RNF146, RNF167, RNF183, RNF185, RNF220, RNF31, RNF39, ROBO1, ROBO2, ROCK1, ROCK2, ROR1, RPH3AL, RPL11, RPL23, RPL26, RPL37, RPS12, RPS15, RPS20, RPS3, RPS6KB1, RPS7, RPTOR, RRAGA,
RRAGB, RRAGC, RRAGD, RSAD2, RSPO1, RSPO2, RSPO3, RSPO4, RTN4, RTN4R, RUVBL1, RWDD3, RXRA, RYK, S100A12, S100A13, S100A4, S100A7, S100A8, S100A9, S100B, SACK1B, SALL1, SAMTOR, SASH1,
SBNO1, SCARB1, SCEL, SCHIP1, SCIMP, SCRIB, SCT, SCUBE2, SCUBE3, SDCBP, SEC13, SECTM1, SEH1L, SELENOT, SELP, SEMA3A, SEMA3E, SEMA4C, SEMA4D, SEMA5A, SEMA7A, SEPTIN4, SERPINF2, SESN2, SETD7,
SFN, SFPQ, SFRP1, SFRP2, SFRP4, SH2B1, SH3RF1, SH3RF2, SH3RF3, SHANK1, SHANK2, SHANK3, SHARPIN, SHC1, SHH, SHISA5, SHISA7, SHKBP1, SHOC2, SIAH1, SIK3, SIRT1, SIRT3, SIRT6, SKI,
SLAMF1, SLC15A3, SLC15A4, SLC18A3, SLC19A1, SLC20A1, SLC24A1, SLC24A2, SLC2A10, SLC2A2, SLC2A4, SLC30A10, SLC30A8, SLC35B2, SLC38A9, SLC39A14, SLC44A2, SLC46A2, SLC4A8, SLC7A10, SLC8A2, SLC8A3, SLC9A1, SLC9D1, SLCO3A1,
SMAD2, SMAD3, SMAD4, SMAD5-AS1, SMARCA4, SMARCB1, SMCR8, SMO, SMOC2, SMURF1, SMURF2, SNCA, SNTA1, SNW1, SNX4, SNX5, SOD1, SORBS1, SORCS3, SORL1, SOS1, SOX11, SOX2, SOX4, SP1,
SPHK1, SPI1, SPIN1, SPIN4, SPP1, SPPL3, SPRED1, SPRED2, SPRING1, SPRY2, SQSTM1, SRARP, SRC, SRMS, SSH1, STAMBPL1, STAP1, STAT3, STAU1, STING1, STK11, STK25, STK3, STK36, STK39,
STK4, STMP1, STOX1, STX1A, STX1B, STX4, STXBP1, STYXL1, SULF1, SULF2, SYBU, SYK, SYNPO2L, SYT1, SYT12, TAB1, TAB2, TAB3, TAC1, TACR1, TACR2, TACR3, TAF1, TAF6, TAOK1,
TAOK2, TAOK3, TARDBP, TASL, TBC1D24, TBK1, TBL1X, TBL1XR1, TBX1, TBX20, TCF7L2, TCIM, TEDC1, TEDC2, TEK, TELO2, TENM1, TERF2IP, TERT, TESPA1, TFG, TFR2, TFRC, TGFA, TGFB1,
TGFB1I1, TGFB2, TGFB3, TGFBR1, TGFBR2, TGFBR3, TGM2, THBS1, THORLNC, THPO, THRA, THRB, TIAL1, TICAM1, TICAM2, TIFA, TIFAB, TIPE3, TIRAP, TLR1, TLR2, TLR3, TLR4, TLR6, TLR7,
TLR8, TLR9, TM2D1, TM2D2, TM2D3, TM7SF3, TMED4, TMEM101, TMEM108, TMEM132A, TMEM181, TMEM198, TMEM216, TMEM219, TMEM33, TMEM9, TMEM9B, TNF, TNFRSF10B, TNFRSF11A, TNFRSF12A, TNFRSF19, TNFRSF1A, TNFSF10, TNFSF11,
TNFSF12, TNFSF14, TNFSF15, TNIK, TNIP2, TNKS, TNKS2, TNS3, TP53, TP53BP1, TP63, TP73, TPD52L1, TPR, TRADD, TRAF1, TRAF2, TRAF3IP2, TRAF4, TRAF5, TRAF6, TRAF7, TRAT1, TREM2, TREML4,
TRIM10, TRIM13, TRIM15, TRIM16, TRIM21, TRIM22, TRIM25, TRIM26, TRIM3, TRIM32, TRIM38, TRIM39, TRIM41, TRIM44, TRIM5, TRIM52, TRIM55, TRIM56, TRIM6, TRIM62, TRIM69, TRIM8, TRIP6, TRPA1, TRPM4,
TRPM5, TRPV4, TSC22D1, TSHZ3, TSLP, TSPAN14, TSPAN5, TSPAN6, TSPYL5, TTC23, TTI1, TTI2, TTK, TTN, TUBD1, TUNAR, TWSG1, TXK, TXN, TXNDC15, TYRO3, TYROBP, UBB, UBD, UBE2B,
UBE2K, UBE2N, UBE2O, UBE2V1, UBR2, UBR5, UCHL5, UCN, UCN3, ULK3, ULK4, UNC5B, UNC5CL, USP1, USP15, USP17L2, USP27X, USP29, USP32, USP34, USP4, USP46, USP47, USP50, USP6,
USP8, USP9X, UXT, VAMP2, VAMP3, VAMP7, VAMP8, VAPA, VAV1, VAV2, VAV3, VCP, VDR, VEGFA, VEGFB, VIP, VNN1, VPS35, VTN, VWF, WAC, WASF1, WBP2, WDFY1, WDR20,
WDR24, WDR48, WDR59, WHR1, WLS, WNK1, WNK2, WNK3, WNT1, WNT16, WNT3, WNT3A, WNT4, WNT5A, WNT5B, WNT7A, WNT7B, WWC1, WWOX, XBP1, XIAP, XRCC3, YAP1, YTHDF1, YWHAE,
ZBED3, ZBP1, ZBTB7B, ZC3H12A, ZC3HAV1, ZCCHC3, ZDHHC1, ZDHHC12, ZDHHC13, ZDHHC17, ZDHHC2, ZDHHC3, ZDHHC5, ZDHHC9, ZEB2, ZMIZ1, ZNF268, ZNF385A, ZNF423, ZNF622, ZNHIT1, ZNRF1, ZRANB1

Set: GOBP_POSITIVE_REGULATION_OF_SIGNALING
positive regulation of signaling
Exact source: GO:0023056
